STRIP2
Homo sapiens, miEAA, miRTarBase mature

microRNAs (70):
hsa-miR-100-3p, hsa-miR-127-5p, hsa-miR-1271-3p, hsa-miR-1273h-5p, hsa-miR-1279, hsa-miR-149-3p, hsa-miR-1976, hsa-miR-205-3p, hsa-miR-212-5p, hsa-miR-214-5p, hsa-miR-30b-3p, hsa-miR-30c-1-3p, hsa-miR-30c-2-3p, hsa-miR-3189-3p, hsa-miR-323b-5p, hsa-miR-3613-3p, hsa-miR-3689a-3p, hsa-miR-3689b-3p, hsa-miR-3689c, hsa-miR-3934-5p, hsa-miR-410-5p, hsa-miR-423-5p, hsa-miR-4252, hsa-miR-4267, hsa-miR-4279,
hsa-miR-4422, hsa-miR-4448, hsa-miR-4466, hsa-miR-4635, hsa-miR-4668-5p, hsa-miR-4709-3p, hsa-miR-4722-3p, hsa-miR-4728-5p, hsa-miR-4731-5p, hsa-miR-4751, hsa-miR-4761-5p, hsa-miR-494-5p, hsa-miR-5007-3p, hsa-miR-5089-5p, hsa-miR-512-3p, hsa-miR-550a-3-5p, hsa-miR-550a-5p, hsa-miR-552-3p, hsa-miR-5589-5p, hsa-miR-619-5p, hsa-miR-6504-3p, hsa-miR-6506-5p, hsa-miR-6514-3p, hsa-miR-665, hsa-miR-6727-3p,
hsa-miR-6736-3p, hsa-miR-6747-3p, hsa-miR-675-5p, hsa-miR-6778-3p, hsa-miR-6779-5p, hsa-miR-6780a-5p, hsa-miR-6785-5p, hsa-miR-6788-5p, hsa-miR-6799-5p, hsa-miR-6807-5p, hsa-miR-6811-3p, hsa-miR-6883-5p, hsa-miR-7106-5p, hsa-miR-7151-3p, hsa-miR-759, hsa-miR-7706, hsa-miR-7843-3p, hsa-miR-7977, hsa-miR-887-5p, hsa-miR-944
